TIMM44 (Homo sapiens): relations recorded in MSigDB transcription factor motif sets

TIMM44 has its expression controlled by ESRRA; ETS2; SP1.